Organism: Homo sapiens
Source: Enrichr library Jensen COMPARTMENTS
Set type: proteins located in a subcellular compartment
Resource: http://compartments.jensenlab.org/

Genes (25):
AIP, AKR1A1, CEP131, CSK, CYP1A1, CYP1A2, CYP1B1, CYP2E1, CYP3A4, ENTPD2, FKBP1A, FKBP1C, FKBP4, HSP90AA1, HSP90AB1, LGALS4, NQO1, NR1I2, NR1I3, PPIF, PPIG, RSF1, SDHC, SRC, TOMM20

Gene set: Cytosolic aryl hydrocarbon receptor complex
